GO term: L-homocysteine catabolic process
Species: Drosophila melanogaster
Database: Gene Ontology annotations
Description: The chemical reactions and pathways resulting in the breakdown of L-homocysteine, the amino acid alpha-amino-gamma-mercaptobutanoic acid.
Identifier: GO:0043418
Synonyms: homocysteine breakdown; homocysteine catabolism; homocysteine degradation
Parent terms: is a sulfur amino acid catabolic process; is a amino acid catabolic process; is a homocysteine metabolic process; is a non-proteinogenic amino acid catabolic process
Aspect: biological process
Evidence codes: IBA biological aspect of ancestor

Genes annotated directly (1):
- CG1440 (uncharacterized protein): involved in, IBA
